Escovopsis weberi: curated Gene Ontology annotations
Source: UniProt-GOA
Evidence codes: ISS sequence or structural similarity

gamma-glutamylcyclotransferase activity (molecular function, GO:0003839)
- etpK (Gamma-glutamyl cyclotransferase etpK): enables, ISS

glutathione transferase activity (molecular function, GO:0004364)
- etpG (Glutathione S-transferase etpG): enables, ISS
